Montefiore syndrome
Homo sapiens, Enrichr library Rare Diseases AutoRIF ARCHS4 Predictions

Set type: genes associated with a disease
Resource: https://amp.pharm.mssm.edu/geneshot/

Genes (200):
ABCD1, ACIN1, ACSL1, AGPAT3, AKT1, ALDH4A1, ANAPC2, ANXA11, AP5B1, AP5Z1, APH1A, ARAP1, ARHGEF10L, ARHGEF11, ARHGEF2, ARL8A, ATG2A, ATXN2L, ATXN7L3, BAG6, BCL3, CAMTA2, CAPNS1, CD81, CEBPB,
CHMP4B, CHPF2, CIC, CLASRP, CLCN7, CLPTM1, CMTR1, CSNK1G2, CTDSP1, CTSZ, DCAF15, DENND4B, DENND5A, DNM2, DOT1L, EHBP1L1, EHD1, ELF4, ELL, EML3, EPHX1, ERF, FBRS, FCGRT, FLII,
FOSL2, FOXO4, FURIN, GAA, GAK, GNAI2, GNB2, GRAMD1A, GRINA, GRK2, GRN, H6PD, HCK, HELZ2, HTT, IGF2R, INF2, INPPL1, INTS1, ISY1-RAB43, KCNQ1, KDM2A, KDM5C, KHNYN, KLF13,
LAMP1, LENG8, LILRB2, LRCH4, LRP1, LRP10, MAFK, MAN2B1, MAN2C1, MAP3K11, MAPKAPK2, MED25, MGAT1, MGRN1, MINK1, MLLT6, MOGS, MYH9, MYO18A, MYO9B, NADK, NAGLU, NCOR2, NFE2L1, NFKB2,
NINJ1, NOP9, NUCB1, OGDH, OGFR, PACS1, PACSIN2, PARP10, PBX2, PCNX3, PFKFB3, PHRF1, PICALM, PIM3, PLEKHM2, PLEKHO2, PLXNB2, PNPLA6, PPARD, PPP1R12C, PPP1R9B, PPP6R1, PPP6R2, PRKACA, PRKCD,
PRRC2A, PSAP, PTPN23, RAB35, RAB5C, RALGDS, RAPGEF1, RARA, RELB, REXO1, RNF19B, RUSF1, RXRA, SBF1, SBNO2, SCAF1, SDF4, SEC16A, SEPTIN9, SH3BP5L, SIRPA, SLC15A3, SLC38A10, SLC66A2, SMG5,
SNRNP70, SRCAP, SRRM2, STAT6, STK40, SUN2, SUPT6H, SYMPK, TAOK2, TBC1D2B, TBC1D9B, TCIRG1, TEP1, TFE3, TGOLN2, TICAM1, TLN1, TMBIM1, TMEM127, TMEM259, TMEM63B, TNFAIP2, TNFRSF14, TNFRSF1A, TNFRSF1B,
TNIP1, TOM1, TPCN1, TRAPPC10, TRAPPC14, TRIM25, TYK2, TYMP, UNC93B1, UPF1, USF2, USP19, VASP, WDR81, WDTC1, XAB2, ZC3H12A, ZC3H7B, ZDHHC5, ZMIZ2, ZNF316, ZNF592, ZNF710, ZNF865, ZSWIM8
